GO term: lactone catabolic process
Species: Xenopus tropicalis
Database: Gene Ontology annotations
Description: The chemical reactions and pathways resulting in the breakdown of lactone.
Identifier: GO:1901335
Synonyms: lactone breakdown; lactone catabolism; lactone degradation
Parent terms: is a catabolic process; is a lactone metabolic process
Aspect: biological process
Evidence codes: IBA biological aspect of ancestor

Genes annotated directly (1):
- pon2 (paraoxonase 2): involved in, IBA
